Disease: hereditary hypophosphatemic rickets with hypercalciuria
Species: Mus musculus
Database: Rat Genome Database disease ontology annotations
Description: A rickets that has material basis in increased serum 1,25-dihydroxyvitamin D levels and increased intestinal calcium absorption and is characterized by the presence of hypophosphatemia secondary to renal phosphate wasting, radiographic and/or histologic evidence of rickets, limb deformities, muscle weakness, and bone pain.
Identifier: DOID:0050947
Synonyms: AUTOSOMAL RECESSIVE HYPOPHOSPHATEMIC BONE DISEASE; HHRH; hypercalciuric rickets; hypophosphatemic rickets with hypercalciuria; SLC34A3-RELATED CONDITION; SLC34A3-RELATED DISORDERS
Parent terms: is a digenic disease; is a Hypercalciuria; is a Familial Hypophosphatemic Rickets
Evidence codes: IAGP association of genotype and phenotype; IEP expression pattern; IMP mutant phenotype; ISO sequence orthology

Genes annotated directly (3):
- Pth (parathyroid hormone): IEP PMID:19570882
- Slc34a1 (solute carrier family 34 (sodium phosphate), member 1): IAGP from MouseDO; IMP PMID:19570882; ISO PMID:16358215
- Slc34a3 (solute carrier family 34 (sodium phosphate), member 3): ISO from CTD; ISO from OMIM; ISO from ClinVar PMID:16358214
